brain development
Sus scrofa, Gene Ontology annotations

The process whose specific outcome is the progression of the brain over time, from its formation to the mature structure. Brain development begins with patterning events in the neural tube and ends with the mature structure that is the center of thought and emotion. The brain is responsible for the coordination and control of bodily activities and the interpretation of information from the senses (sight, hearing, smell, etc.).

Identifier: GO:0007420
Parent terms: is a animal organ development; part of central nervous system development; part of head development
Child terms with annotated genes: ventricular system development (6); trigeminal sensory nucleus development (1); forebrain development (107); midbrain development (12); hindbrain development (36); midbrain-hindbrain boundary development (1); brain morphogenesis (3)
Aspect: biological process
Evidence codes: IBA biological aspect of ancestor; IEA electronic annotation; ISS sequence or structural similarity

Genes annotated directly (4):
- BAG6 (BAG cochaperone 6): involved in, IEA; ISS
- BGLAP (bone gamma-carboxyglutamate protein): involved in, ISS
- GIT1 (GIT ArfGAP 1): involved in, IEA; IBA
- GIT2 (GIT ArfGAP 2): involved in, IEA; IBA

Genes annotated directly: involved in, IEA (66):
- ABCB6 (ATP binding cassette subfamily B member 6)
- ADGRG1 (adhesion G protein-coupled receptor G1)
- AFG2A (AFG2 AAA ATPase homolog A)
- ANAPC7 (anaphase promoting complex subunit 7)
- APOD (apolipoprotein D)
- BPTF (bromodomain PHD finger transcription factor)
- BRINP1 (BMP/retinoic acid inducible neural specific 1)
- CCDC141 (coiled-coil domain containing 141)
- CDK5RAP2 (CDK5 regulatory subunit associated protein 2)
- CITED1 (Cbp/p300 interacting transactivator with Glu/Asp rich carboxy-terminal domain 1)
- CLN5 (CLN5 intracellular trafficking protein)
- COL4A1 (collagen type IV alpha 1 chain)
- CTNS (cystinosin, lysosomal cystine transporter)
- CX3CR1 (C-X3-C motif chemokine receptor 1)
- DHX37 (DEAH-box helicase 37)
- DIAPH1 (diaphanous related formin 1)
- DMBX1 (diencephalon/mesencephalon homeobox 1)
- DNAJC30 (DnaJ heat shock protein family (Hsp40) member C30)
- DSCAML1 (DS cell adhesion molecule like 1)
- ECE2 (endothelin converting enzyme 2)
- EML1 (EMAP like 1)
- EOMES (eomesodermin)
- EPHA7 (EPH receptor A7)
- FOXG1 (forkhead box G1)
- FOXJ1 (forkhead box J1)
- FOXJ2 (forkhead box J2)
- GPR158 (G protein-coupled receptor 158)
- HES5 (hes family bHLH transcription factor 5)
- HSD17B7 (hydroxysteroid 17-beta dehydrogenase 7)
- HSPG2 (heparan sulfate proteoglycan 2)
- IER3IP1 (immediate early response 3 interacting protein 1)
- KCNA1 (potassium voltage-gated channel subfamily A member 1)
- KDM4B (lysine demethylase 4B)
- LAMA1 (laminin subunit alpha 1)
- MACO1 (macoilin 1)
- MACROD2 (mono-ADP ribosylhydrolase 2)
- MACROH2A2 (macroH2A.2 histone)
- MATCAP1 (microtubule associated tyrosine carboxypeptidase 1)
- MFSD2A (MFSD2 lysolipid transporter A, lysophospholipid)
- NDUFS4 (NADH:ubiquinone oxidoreductase subunit S4)
- NFIB (nuclear factor I B)
- NKX2-1 (NK2 homeobox 1)
- NNAT (neuronatin)
- PCDH18 (protocadherin 18)
- PLXNB2 (plexin B2)
- POU3F1 (POU class 3 homeobox 1)
- POU3F2 (POU class 3 homeobox 2)
- POU3F3 (POU class 3 homeobox 3)
- POU3F4 (POU class 3 homeobox 4)
- PPT1 (palmitoyl-protein thioesterase 1)
- PROX1 (prospero homeobox 1)
- PTPN11 (protein tyrosine phosphatase non-receptor type 11)
- SCYL2 (SCY1 like pseudokinase 2)
- SETD1A (SET domain containing 1A, histone lysine methyltransferase)
- SHROOM4 (shroom family member 4)
- SLC1A1 (solute carrier family 1 member 1)
- SLC23A1 (solute carrier family 23 member 1)
- SLC6A17 (solute carrier family 6 member 17)
- SOX6 (SRY-box transcription factor 6)
- TBC1D23 (TBC1 domain family member 23)
- TBR1 (T-box brain transcription factor 1)
- UFC1 (ubiquitin-fold modifier conjugating enzyme 1)
- UGP2 (UDP-glucose pyrophosphorylase 2)
- UTP3 (UTP3 small subunit processome component)
- ZIC1 (Zic family member 1)
- ZNF335 (zinc finger protein 335)

Genes annotated directly: involved in, IBA (36):
PAX4, PAPLN, MEIS2, PBX1, VAX1, SOX21, EMX2, CNTN1, RTN4, EMX1, CNTN5, CDK5R2, VAX2, SOX1, PBX4, JHY, SOX11, AMIGO2, AMIGO1, SOX4, CNTN6, NOTO, SIX3, SOX12, MEIS3,
CXCR4, SOX14, RTN2, NFASC, LMTK1, PBX2, AMIGO3, GRHL2, SOX3, DISC1, NRCAM

Genes annotated directly: involved in, IBA; IEA (7):
RAB3GAP1 MAST1 TMX2 ATXN1L ATXN1 NIPBL CDK5R1

Further genes annotated to more specific terms (129):
- AKIRIN2 (akirin 2)
- AKNA (AT-hook transcription factor)
- AQP1 (aquaporin 1)
- ASCL1 (achaete-scute family bHLH transcription factor 1)
- ATF2 (activating transcription factor 2)
- ATF5 (activating transcription factor 5)
- BLOC1S2 (biogenesis of lysosomal organelles complex 1 subunit 2)
- BMP7 (bone morphogenetic protein 7)
- BTBD3 (BTB domain containing 3)
- C21orf91
- C5H12orf57 (chromosome 5 C12orf57 homolog)
- CCDC85C (coiled-coil domain containing 85C)
- CD3E (CD3 epsilon subunit of T-cell receptor complex)
- CEND1 (cell cycle exit and neuronal differentiation 1)
- CENPF (centromere protein F)
- CHD5 (chromodomain helicase DNA binding protein 5)
- CLP1 (cleavage factor polyribonucleotide kinase subunit 1)
- COQ8B (coenzyme Q8B)
- CSF1R (colony stimulating factor 1 receptor)
- CTNNB1 (catenin beta 1)
- DAB2IP (DAB2 interacting protein)
- DCT (dopachrome tautomerase)
- DLL1 (delta like canonical Notch ligand 1)
- DRAXIN (dorsal inhibitory axon guidance protein)
- EGR2 (early growth response 2)
- EN1 (engrailed homeobox 1)
- EPHB2 (EPH receptor B2)
- EPHB3 (EPH receptor B3)
- ERBB4 (erb-b2 receptor tyrosine kinase 4)
- FAIM2 (Fas apoptotic inhibitory molecule 2)
- FAT4 (FAT atypical cadherin 4)
- FEZF1 (FEZ family zinc finger 1)
- FEZF2 (FEZ family zinc finger 2)
- FOXB1 (forkhead box B1)
- FOXC1 (forkhead box C1)
- FUT1 (fucosyltransferase 1 (H blood group))
- FXR1 (FMR1 autosomal homolog 1)
- GRID2 (glutamate ionotropic receptor delta type subunit 2)
- GSX2 (GS homeobox 2)
- HAP1 (huntingtin associated protein 1)
- HESX1 (HESX homeobox 1)
- HSPA5 (heat shock protein family A (Hsp70) member 5)
- INHBA (inhibin subunit beta A)
- KCNE1 (potassium voltage-gated channel subfamily E regulatory subunit 1)
- KIF14 (kinesin family member 14)
- KIF26A (kinesin family member 26A)
- LAMB1 (laminin subunit beta 1)
- LHX1 (LIM homeobox 1)
- LHX8 (LIM homeobox 8)
- LMX1A (LIM homeobox transcription factor 1 alpha)
- LRP6 (LDL receptor related protein 6)
- LRRK2 (leucine rich repeat kinase 2)
- MCPH1 (microcephalin 1)
- MDK (midkine)
- ME3 (malic enzyme 3)
- METTL14 (methyltransferase 14, N6-adenosine-methyltransferase non-catalytic subunit)
- NARS1 (asparaginyl-tRNA synthetase 1)
- NAV2 (neuron navigator 2)
- NCAPG2 (non-SMC condensin II complex subunit G2)
- NDNF (neuron derived neurotrophic factor)
- NEUROD1 (neuronal differentiation 1)
- NEUROD2 (neuronal differentiation 2)
- NEUROG1 (neurogenin 1)
- NEUROG2 (neurogenin 2)
- NKX2-6 (NK2 homeobox 6)
- NRP1 (neuropilin 1)
- NRP2 (neuropilin 2)
- NTRK2 (neurotrophic receptor tyrosine kinase 2)
- NUMB (NUMB endocytic adaptor protein)
- NUMBL (NUMB like endocytic adaptor protein)
- OGDH (oxoglutarate dehydrogenase)
- OTX1 (orthodenticle homeobox 1)
- PAFAH1B1 (platelet activating factor acetylhydrolase 1b regulatory subunit 1)
- PALS1 (protein associated with LIN7 1, MAGUK p55 family member)
- PCM1 (pericentriolar material 1)
- PHOX2B (paired like homeobox 2B)
- PLXNA1 (plexin A1)
- PLXNA3 (plexin A3)
- PLXNA4 (plexin A4)
- PROP1 (PROP paired-like homeobox 1)
- PTCHD1 (patched domain containing 1)
- PTF1A (pancreas associated transcription factor 1a)
- RAPGEF2 (Rap guanine nucleotide exchange factor 2)
- RHOA (ras homolog family member A)
- ROBO1 (roundabout guidance receptor 1)
- ROBO2 (roundabout guidance receptor 2)
- RTN4R (reticulon 4 receptor)
- RTN4RL2 (reticulon 4 receptor like 2)
- SALL1 (spalt like transcription factor 1)
- SALL3 (spalt like transcription factor 3)
- SCT (secretin)
- SEMA3A (semaphorin 3A)
- SEMA3E (semaphorin 3E)
- SEMA4C (semaphorin 4C)
- SEMA6B (semaphorin 6B)
- SEZ6L (seizure related 6 homolog like)
- SEZ6L2 (seizure related 6 homolog like 2)
- SHH (sonic hedgehog signaling molecule)
- SIN3A (SIN3 transcription regulator family member A)
- SLIT2 (slit guidance ligand 2)
- SMC2 (structural maintenance of chromosomes 2)
- SMC4 (structural maintenance of chromosomes 4)
- SMO (smoothened, frizzled class receptor)
- SRGAP2 (SLIT-ROBO Rho GTPase activating protein 2)
- SSBP3 (single stranded DNA binding protein 3)
- SUN1 (Sad1 and UNC84 domain containing 1)
- SZT2 (SZT2 subunit of KICSTOR complex)
- TMEM108 (transmembrane protein 108)
- TOX (thymocyte selection associated high mobility group box)
- TRAPPC9 (trafficking protein particle complex subunit 9)
- TRNP1 (TMF1 regulated nuclear protein 1)
- TSKU (tsukushi, small leucine rich proteoglycan)
- TUBB2B (tubulin, beta 2B class IIb)
- TYRO3 (TYRO3 protein tyrosine kinase)
- TYROBP (transmembrane immune signaling adaptor TYROBP)
- UQCRQ (ubiquinol-cytochrome c reductase complex III subunit VII)
- VPS51 (VPS51 subunit of GARP complex)
- WDR62 (WD repeat domain 62)
- WHRN (whirlin)
- WNT1 (Wnt family member 1)
- WNT2 (Wnt family member 2)
- WNT2B (Wnt family member 2B)
- WNT3 (Wnt family member 3)
- WNT3A (Wnt family member 3A)
- WNT5A (Wnt family member 5A)
- WNT7A (Wnt family member 7A)
- WNT9B (Wnt family member 9B)
- ZMIZ1 (zinc finger MIZ-type containing 1)
- ZNF365 (zinc finger protein 365)
